GO term: gamma-catenin-TCF7L2 complex
Species: Rattus norvegicus
Database: Gene Ontology annotations
Description: A protein complex that contains gamma-catenin and TCF7L2 (TCF4), binds to the TCF DNA motif within a promoter element, and is involved in the regulation of WNT target gene transcription.
Identifier: GO:0071665
Synonyms: gamma-catenin-TCF4 complex; plakoglobin-TCF4 complex
Parent terms: is a catenin-TCF7L2 complex
Aspect: cellular component
Evidence codes: ISO sequence orthology

Genes annotated directly (1):
- Jup (junction plakoglobin): part of, ISO
